Gene list: epidermal stem cell
Species: Homo sapiens
Database: Harmonizome dataset TISSUES Text-mining Tissue Protein Expression Evidence Scores
Description: The epidermal stem cells give rise to keratinocytes, which migrate to the surface of the skin and form a protective layer. (BRENDA Tissue and Enzyme Source Ontology, BTO_0005098)
Set type: tissue
Association: protein-tissue associations from automated text-mining of biomedical literature
Measurement: association by text-mining

Genes (143):
- LRIG1 (leucine rich repeats and immunoglobulin like domains 1)
- KRT15 (keratin 15)
- ITGB1 (integrin subunit beta 1)
- KRT14 (keratin 14)
- KRT10 (keratin 10)
- KRT19 (keratin 19)
- LAMB3 (laminin subunit beta 3)
- FRMD4A (FERM domain containing 4A)
- IVL (involucrin)
- E4F1 (E4F transcription factor 1)
- TFRC (transferrin receptor)
- KMT5A (lysine methyltransferase 5A)
- BMI1 (BMI1 proto-oncogene, polycomb ring finger)
- REXO2 (RNA exonuclease 2)
- MIR95 (microRNA 95)
- UTF1 (undifferentiated embryonic cell transcription factor 1)
- CBX4 (chromobox 4)
- CSPG4 (chondroitin sulfate proteoglycan 4)
- PPL (periplakin)
- KRT16 (keratin 16)
- ING5 (inhibitor of growth family member 5)
- BPTF (bromodomain PHD finger transcription factor)
- NANOG (Nanog homeobox)
- LGALS1 (galectin 1)
- NOTCH1 (notch receptor 1)
- NSUN2 (NOP2/Sun RNA methyltransferase 2)
- RNMT (RNA guanine-7 methyltransferase)
- YAP1 (Yes1 associated transcriptional regulator)
- FBXO11 (F-box protein 11)
- GLI1 (GLI family zinc finger 1)
- CLASP2 (cytoplasmic linker associated protein 2)
- LORICRIN (loricrin cornified envelope precursor protein)
- LGR6 (leucine rich repeat containing G protein-coupled receptor 6)
- DLL1 (delta like canonical Notch ligand 1)
- JARID2 (jumonji and AT-rich interaction domain containing 2)
- TP53 (tumor protein p53)
- PTCH1 (patched 1)
- ITGA6 (integrin subunit alpha 6)
- BMP4 (bone morphogenetic protein 4)
- SHH (sonic hedgehog signaling molecule)
- RAC3 (Rac family small GTPase 3)
- CD200 (CD200 molecule)
- RAC1 (Rac family small GTPase 1)
- WNT1 (Wnt family member 1)
- EZH2 (enhancer of zeste 2 polycomb repressive complex 2 subunit)
- KRT5 (keratin 5)
- HIPK2 (homeodomain interacting protein kinase 2)
- SPRY1 (sprouty RTK signaling antagonist 1)
- MYC (MYC proto-oncogene, bHLH transcription factor)
- SMARCA5 (SNF2 related chromatin remodeling ATPase 5)
- ZFP42 (ZFP42 zinc finger protein)
- AMIGO2 (adhesion molecule with Ig like domain 2)
- CD34 (CD34 molecule)
- SFN (stratifin)
- KRT1 (keratin 1)
- SPRR1B (small proline rich protein 1B)
- SPRY4 (sprouty RTK signaling antagonist 4)
- COL7A1 (collagen type VII alpha 1 chain)
- DSG3 (desmoglein 3)
- PAK2 (p21 (RAC1) activated kinase 2)
- BMAL1 (basic helix-loop-helix ARNT like 1)
- MIR27B (microRNA 27b)
- WNT3A (Wnt family member 3A)
- ITGB4 (integrin subunit beta 4)
- CASP14 (caspase 14)
- LGR4 (leucine rich repeat containing G protein-coupled receptor 4)
- NES (nestin)
- CLOCK (clock circadian regulator)
- PTCH2 (patched 2)
- CCND1 (cyclin D1)
- FABP5 (fatty acid binding protein 5)
- BHLHE22 (basic helix-loop-helix family member e22)
- LAMC2 (laminin subunit gamma 2)
- UHRF1 (ubiquitin like with PHD and ring finger domains 1)
- GLB1 (galactosidase beta 1)
- MIR203A (microRNA 203a)
- PCNA (proliferating cell nuclear antigen)
- PRC1 (protein regulator of cytokinesis 1)
- KRT20 (keratin 20)
- LGALS3 (galectin 3)
- LEF1 (lymphoid enhancer binding factor 1)
- MMP7 (matrix metallopeptidase 7)
- CHD4 (chromodomain helicase DNA binding protein 4)
- KRT75 (keratin 75)
- DHH (desert hedgehog signaling molecule)
- IHH (Indian hedgehog signaling molecule)
- IL1R2 (interleukin 1 receptor type 2)
- TERF2 (telomeric repeat binding factor 2)
- SRF (serum response factor)
- FGF10 (fibroblast growth factor 10)
- WNT2B (Wnt family member 2B)
- H4C9 (H4 clustered histone 9)
- H4C4 (H4 clustered histone 4)
- H4C12 (H4 clustered histone 12)
- H4C15 (H4 clustered histone 15)
- H4C3 (H4 clustered histone 3)
- H4C5 (H4 clustered histone 5)
- H4C2 (H4 clustered histone 2)
- H4C11 (H4 clustered histone 11)
- H4C6 (H4 clustered histone 6)
- H4C1 (H4 clustered histone 1)
- H4C8 (H4 clustered histone 8)
- H4C14 (H4 clustered histone 14)
- H4C13 (H4 clustered histone 13)
- H4C16 (H4 histone 16)
- ZMPSTE24 (zinc metallopeptidase STE24)
- ACD (ACD shelterin complex subunit and telomerase recruitment factor)
- MEIS1 (Meis homeobox 1)
- SFRP4 (secreted frizzled related protein 4)
- CDKN2A (cyclin dependent kinase inhibitor 2A)
- MIR210 (microRNA 210)
- KRT4 (keratin 4)
- LMNA (lamin A/C)
- PROM1 (prominin 1)
- WNT7B (Wnt family member 7B)
- KRT17 (keratin 17)
- SOX1 (SRY-box transcription factor 1)
- CD24 (CD24 molecule)
- ID4 (inhibitor of DNA binding 4)
- ITGB8 (integrin subunit beta 8)
- S100A7 (S100 calcium binding protein A7)
- ITGB6 (integrin subunit beta 6)
- WNT7A (Wnt family member 7A)
- ITGA3 (integrin subunit alpha 3)
- EGFR (epidermal growth factor receptor)
- FN1 (fibronectin 1)
- ITGB7 (integrin subunit beta 7)
- KRT18 (keratin 18)
- CDH1 (cadherin 1)
- HNF4A (hepatocyte nuclear factor 4 alpha)
- XPC (XPC complex subunit, DNA damage recognition and repair factor)
- SIRT2 (sirtuin 2)
- JUP (junction plakoglobin)
- ATOH1 (atonal bHLH transcription factor 1)
- FGF7 (fibroblast growth factor 7)
- KRT8 (keratin 8)
- UBA52 (ubiquitin A-52 residue ribosomal protein fusion product 1)
- HOXA9 (homeobox A9)
- AXIN2 (axin 2)
- ANO1 (anoctamin 1)
- EVPL (envoplakin)
- EFS (embryonal Fyn-associated substrate)
- CCNB1 (cyclin B1)
